# TGF-beta signaling pathway

Organism: Mus musculus
Source: PANTHER Pathway, Enrichment Map gene sets
Note: members projected from human orthologs

Genes (81):
- Acvr1 (activin A receptor, type 1)
- Acvr1b (activin A receptor, type 1B)
- Acvr1c (activin A receptor, type IC)
- Acvr2a (activin receptor IIA)
- Acvr2b (activin receptor IIB)
- Acvrl1 (activin A receptor, type II-like 1)
- Amhr2 (anti-Mullerian hormone type 2 receptor)
- Atf2 (activating transcription factor 2)
- Bmp1 (bone morphogenetic protein 1)
- Bmp10 (bone morphogenetic protein 10)
- Bmp15 (bone morphogenetic protein 15)
- Bmp2 (bone morphogenetic protein 2)
- Bmp3 (bone morphogenetic protein 3)
- Bmp4 (bone morphogenetic protein 4)
- Bmp5 (bone morphogenetic protein 5)
- Bmp6 (bone morphogenetic protein 6)
- Bmp7 (bone morphogenetic protein 7)
- Bmp8a (bone morphogenetic protein 8a)
- Bmpr1a (bone morphogenetic protein receptor, type 1A)
- Bmpr1b (bone morphogenetic protein receptor, type 1B)
- Bmpr2 (bone morphogenetic protein receptor type 2)
- Cited1 (Cbp/p300-interacting transactivator with Glu/Asp-rich carboxy-terminal domain 1)
- Cited2 (Cbp/p300-interacting transactivator, with Glu/Asp-rich carboxy-terminal domain, 2)
- Crebbp (CREB binding protein)
- Dcp1b (decapping mRNA 1B)
- Ep300 (E1A binding protein p300)
- Fosl1 (fos-like antigen 1)
- Foxh1 (forkhead box H1)
- Gdf10 (growth differentiation factor 10)
- Gdf11 (growth differentiation factor 11)
- Gdf15 (growth differentiation factor 15)
- Gdf2 (growth differentiation factor 2)
- Gdf3 (growth differentiation factor 3)
- Gdf5 (growth differentiation factor 5)
- Gdf6 (growth differentiation factor 6)
- Gdf7 (growth differentiation factor 7)
- Gdf9 (growth differentiation factor 9)
- Gdnf (glial cell line derived neurotrophic factor)
- Hras (Hras proto-oncogene, GTPase)
- Inhba (inhibin beta-A)
- Inhbb (inhibin beta-B)
- Inhbc (inhibin beta-C)
- Inhbe (inhibin beta-E)
- Jun (Jun proto-oncogene, AP-1 transcription factor subunit)
- Junb (jun B proto-oncogene, AP-1 transcription factor subunit)
- Jund (jun D proto-oncogene, AP-1 transcription factor subunit)
- Lefty1 (left right determination factor 1)
- Lefty2 (left-right determination factor 2)
- Map3k7 (mitogen-activated protein kinase kinase kinase 7)
- Mapk1 (mitogen-activated protein kinase 1)
- Mapk10 (mitogen-activated protein kinase 10)
- Mapk11 (mitogen-activated protein kinase 11)
- Mapk12 (mitogen-activated protein kinase 12)
- Mapk13 (mitogen-activated protein kinase 13)
- Mapk14 (mitogen-activated protein kinase 14)
- Mapk3 (mitogen-activated protein kinase 3)
- Mapk8 (mitogen-activated protein kinase 8)
- Mapk9 (mitogen-activated protein kinase 9)
- Mstn (myostatin)
- Nodal (nodal growth differentiation factor)
- Nras (Nras proto-oncogene, GTPase)
- Rras (RAS oncogene related)
- Skil (SKI-like proto-oncogene)
- Smad1 (SMAD family member 1)
- Smad2 (SMAD family member 2)
- Smad3 (SMAD family member 3)
- Smad4 (SMAD family member 4)
- Smad5 (SMAD family member 5)
- Smad6 (SMAD family member 6)
- Smad7 (SMAD family member 7)
- Smad9 (SMAD family member 9)
- Smurf1 (SMAD specific E3 ubiquitin protein ligase 1)
- Smurf2 (SMAD specific E3 ubiquitin protein ligase 2)
- Snip1 (Smad nuclear interacting protein 1)
- Tab1 (TGF-beta activated kinase 1/MAP3K7 binding protein 1)
- Tgfb2 (transforming growth factor, beta 2)
- Tgfb3 (transforming growth factor, beta 3)
- Tgfbr1 (transforming growth factor, beta receptor I)
- Tgfbr2 (transforming growth factor, beta receptor II)
- Tll1 (tolloid-like)
- Tll2 (tolloid-like 2)

Identifier: P00052
